# Mouse Motor Cortex-cluster-Sncg+ Slc17a8+ GABAergic Neuron

Organism: Mus musculus
Source: Enrichr library Azimuth 2023
Set type: marker genes of a cell type
Resource: https://azimuth.hubmapconsortium.org/

Genes (9):
- Adamts18 (ADAM metallopeptidase with thrombospondin type 1 motif 18)
- Cadps2 (Ca2+-dependent activator protein for secretion 2)
- Cnr1 (cannabinoid receptor 1)
- Gas2l3 (growth arrest-specific 2 like 3)
- Kctd12 (potassium channel tetramerisation domain containing 12)
- Megf10 (multiple EGF-like-domains 10)
- Nr1h4 (nuclear receptor subfamily 1, group H, member 4)
- Slc17a8 (solute carrier family 17 (sodium-dependent inorganic phosphate cotransporter), member 8)
- Sncg (synuclein, gamma)
